Organism: Homo sapiens
Source: MSigDB 2026.2.Hs, Human Phenotype Ontology

Members (7):
- ABCD3 (ATP binding cassette subfamily D member 3)
- GIPC1 (GIPC PDZ domain containing family member 1)
- LRP12 (LDL receptor related protein 12)
- NOTCH2NLC (notch 2 N-terminal like C)
- NUTM2B-AS1 (NUTM2B antisense RNA 1)
- PABPN1 (poly(A) binding protein nuclear 1)
- RILPL1 (Rab interacting lysosomal protein like 1)

Gene set: HP_PROGRESSIVE_PTOSIS
Progressive ptosis. A progressive form of ptosis. [https://orcid.org/0000-0002-0736-9199]
Exact source: HP:0007838
